Organism: Rattus norvegicus
Source: miEAA, SM2miR mature

microRNAs (72):
- rno-let-7a-5p
- rno-let-7c-5p
- rno-let-7d-5p
- rno-let-7f-5p
- rno-let-7i-5p
- rno-miR-1-3p
- rno-miR-100-5p
- rno-miR-101a-3p
- rno-miR-103-3p
- rno-miR-107-3p
- rno-miR-122-5p
- rno-miR-128-3p
- rno-miR-130b-3p
- rno-miR-140-5p
- rno-miR-146b-5p
- rno-miR-150-5p
- rno-miR-15b-5p
- rno-miR-16-5p
- rno-miR-181a-1-3p
- rno-miR-183-5p
- rno-miR-185-5p
- rno-miR-18a-5p
- rno-miR-19a-3p
- rno-miR-200b-3p
- rno-miR-200c-3p
- rno-miR-202-5p
- rno-miR-20a-3p
- rno-miR-20a-5p
- rno-miR-20b-5p
- rno-miR-212-3p
- rno-miR-219a-5p
- rno-miR-22-3p
- rno-miR-223-3p
- rno-miR-23a-3p
- rno-miR-23b-3p
- rno-miR-24-3p
- rno-miR-25-3p
- rno-miR-26a-5p
- rno-miR-26b-5p
- rno-miR-27a-3p
- rno-miR-28-5p
- rno-miR-294
- rno-miR-296-5p
- rno-miR-29a-3p
- rno-miR-301a-3p
- rno-miR-30e-3p
- rno-miR-320-3p
- rno-miR-322-5p
- rno-miR-326-3p
- rno-miR-33-5p
- rno-miR-331-3p
- rno-miR-338-5p
- rno-miR-342-3p
- rno-miR-34b-5p
- rno-miR-352
- rno-miR-363-3p
- rno-miR-378a-3p
- rno-miR-466b-5p
- rno-miR-466c-5p
- rno-miR-483-3p
- rno-miR-490-3p
- rno-miR-493-3p
- rno-miR-539-5p
- rno-miR-551b-3p
- rno-miR-672-5p
- rno-miR-7a-1-3p
- rno-miR-873-5p
- rno-miR-877
- rno-miR-92a-3p
- rno-miR-93-5p
- rno-miR-98-5p
- rno-miR-99b-3p

microRNA set: Dexamethasone
